# phospholipid translocation

Organism: Drosophila melanogaster
Source: Gene Ontology annotations
Aspect: biological process
Evidence codes: IBA biological aspect of ancestor; ISS sequence or structural similarity

The movement of a phospholipid molecule from one leaflet of a membrane bilayer to the opposite leaflet.

Genes annotated directly (7):
- ATP8A (ATPase 8A): involved in, IBA; ISS PMID:21134888
- ATP8B (ATPase 8B): involved in, IBA; ISS PMID:21134888
- Cdc50 (Cell division cycle 50): involved in, ISS; IBA
- CG31729 (uncharacterized protein): involved in, IBA; ISS PMID:21134888
- CG33298 (uncharacterized protein): involved in, IBA; ISS PMID:21134888
- CG4301 (uncharacterized protein): involved in, ISS; IBA; ISS PMID:21134888
- CG9981 (uncharacterized protein): involved in, ISS; IBA; ISS PMID:21134888

Genes annotated directly: involved in, IBA (4):
- CG10353 (uncharacterized protein)
- CG13784 (uncharacterized protein)
- CG6938 (uncharacterized protein)
- subdued (subdued)

Further genes annotated to more specific terms (8):
scramb1, CG9084, CG18635, Tango5, scramb2, Atg9, CG32087, CG32579

Identifier: GO:0045332
Parent terms: is a phospholipid transport; is a lipid translocation
Child terms with annotated genes: plasma membrane phospholipid scrambling (11)
